GO term: INTAC complex
Species: Sus scrofa
Database: Gene Ontology annotations
Description: A protein complex containing Integrator and protein phosphatase 2A core enzyme (PP2A-AC) that stably associates with the C-terminus of RNA polymerase II and promotes premature RNA polymerase II transcription termination.
Identifier: GO:0160232
Synonyms: integrator-PP2A complex
Parent terms: is a nuclear protein-containing complex
Aspect: cellular component
Evidence codes: IBA biological aspect of ancestor; IEA electronic annotation; ISS sequence or structural similarity

Genes annotated directly (2):
- INTS7 (integrator complex subunit 7): part of, IBA; IEA
- PPP2CA (protein phosphatase 2 catalytic subunit alpha): part of, ISS; IEA

Genes annotated directly: part of, IEA (13):
INTS1, INTS10, INTS11, INTS12, INTS13, INTS14, INTS15, INTS3, INTS5, INTS6, INTS8, INTS9, PPP2R1A
